Synaptic term: transport
Organism: Homo sapiens
Source: SynGO expert annotations, shown on human orthologs
Parent terms: under process in the synapse
Child terms with annotated genes: axo-dendritic transport (28); synaptic vesicle cytoskeletal transport (4); synaptic vesicle recycling via endosome (3); establishment of endoplasmic reticulum localization to postsynapse (1); neurotransmitter receptor transport (19)

Genes annotated directly (4):
- DPYSL2 (dihydropyrimidinase like 2): (Intact tissue, Cultured neurons, Over-expression, Antibody, Confocal, Whole-cell patch clamp, IP + WB/MSMS, Protein-protein interaction) PMID 19755421
- MYO5A (myosin VA): (Cultured neurons, RNAi / shRNA, Over-expression, Confocal) PMID 25632160
- NRN1 (neuritin 1): (Intact tissue, Cultured neurons, RNAi / shRNA, Antagonist / agonist, Antibody, Confocal, Whole-cell patch clamp, Western blot, Biochemical fractionation) PMID 28475719
- SLC6A6 (solute carrier family 6 member 6): (Intact tissue, Genetic transformation, Transmembrane transport assay) PMID 12824447

Further genes annotated to more specific terms (50):
KIF3A WASF1 MYO5B TMEM230 RAB4A AP3D1 RAB17 KIF5A NSG1 MAPK10 RAB11A ARL8B VPS35 EXOC2 SFPQ KIF17 SACM1L GRIPAP1 ATG5 CLSTN1 FEZ1 SCRIB RAB8A KIF3B MKLN1
RABGEF1 GRIP2 FLOT2 ARL8A ARHGAP44 KIF21A STAU2 KIF1A PURA SEPTIN9 MADD MYLK TERF2 GRIP1 VAMP4 RAB21 KIF2A HNRNPU KIFAP3 NETO1 KIF21B ATG16L1 KIF5C STAU1 RAB7A
